Organism: Homo sapiens
Source: miEAA, Published Diseases mature

microRNAs (236):
hsa-let-7a-3p, hsa-let-7b-5p, hsa-let-7c-5p, hsa-let-7d-5p, hsa-let-7e-3p, hsa-let-7e-5p, hsa-let-7g-5p, hsa-let-7i-5p, hsa-miR-100-3p, hsa-miR-101-3p, hsa-miR-106a-5p, hsa-miR-106b-5p, hsa-miR-107, hsa-miR-10a-3p, hsa-miR-1184, hsa-miR-1202, hsa-miR-1203, hsa-miR-122-5p, hsa-miR-1225-5p, hsa-miR-1226-3p, hsa-miR-1228-5p, hsa-miR-1231, hsa-miR-1233-3p, hsa-miR-125a-3p, hsa-miR-125b-5p,
hsa-miR-126-3p, hsa-miR-1260a, hsa-miR-1264, hsa-miR-1277-3p, hsa-miR-1286, hsa-miR-1299, hsa-miR-1303, hsa-miR-1305, hsa-miR-132-5p, hsa-miR-133b, hsa-miR-135a-5p, hsa-miR-135b-5p, hsa-miR-137-3p, hsa-miR-138-2-3p, hsa-miR-140-3p, hsa-miR-142-5p, hsa-miR-143-3p, hsa-miR-1469, hsa-miR-146a-5p, hsa-miR-146b-5p, hsa-miR-151a-3p, hsa-miR-1539, hsa-miR-155-5p, hsa-miR-15b-3p, hsa-miR-16-5p,
hsa-miR-17-3p, hsa-miR-181a-2-3p, hsa-miR-181a-5p, hsa-miR-181b-5p, hsa-miR-181c-5p, hsa-miR-183-5p, hsa-miR-187-5p, hsa-miR-18a-3p, hsa-miR-1908-5p, hsa-miR-1909-3p, hsa-miR-1909-5p, hsa-miR-191-5p, hsa-miR-1914-3p, hsa-miR-1915-3p, hsa-miR-192-5p, hsa-miR-194-5p, hsa-miR-195-5p, hsa-miR-199a-5p, hsa-miR-19b-3p, hsa-miR-200a-5p, hsa-miR-200c-3p, hsa-miR-200c-5p, hsa-miR-204-5p, hsa-miR-20a-5p, hsa-miR-20b-5p,
hsa-miR-21-5p, hsa-miR-215-5p, hsa-miR-22-3p, hsa-miR-22-5p, hsa-miR-221-3p, hsa-miR-222-3p, hsa-miR-223-3p, hsa-miR-223-5p, hsa-miR-23a-3p, hsa-miR-23b-3p, hsa-miR-24-2-5p, hsa-miR-25-3p, hsa-miR-25-5p, hsa-miR-26a-5p, hsa-miR-26b-5p, hsa-miR-27a-3p, hsa-miR-27a-5p, hsa-miR-27b-3p, hsa-miR-29a-3p, hsa-miR-29a-5p, hsa-miR-29b-2-5p, hsa-miR-29b-3p, hsa-miR-29c-3p, hsa-miR-300, hsa-miR-301b-3p,
hsa-miR-302c-3p, hsa-miR-302c-5p, hsa-miR-30a-5p, hsa-miR-30c-1-3p, hsa-miR-30e-5p, hsa-miR-32-3p, hsa-miR-320c, hsa-miR-320d, hsa-miR-324-3p, hsa-miR-324-5p, hsa-miR-325, hsa-miR-330-5p, hsa-miR-331-3p, hsa-miR-335-5p, hsa-miR-33b-5p, hsa-miR-342-5p, hsa-miR-345-5p, hsa-miR-346, hsa-miR-34a-3p, hsa-miR-362-3p, hsa-miR-362-5p, hsa-miR-363-3p, hsa-miR-363-5p, hsa-miR-367-5p, hsa-miR-373-3p,
hsa-miR-374a-5p, hsa-miR-374b-5p, hsa-miR-378a-3p, hsa-miR-379-3p, hsa-miR-380-3p, hsa-miR-382-5p, hsa-miR-410-3p, hsa-miR-411-5p, hsa-miR-421, hsa-miR-423-5p, hsa-miR-424-3p, hsa-miR-425-3p, hsa-miR-433-3p, hsa-miR-449b-5p, hsa-miR-452-3p, hsa-miR-454-3p, hsa-miR-455-3p, hsa-miR-484, hsa-miR-486-3p, hsa-miR-493-5p, hsa-miR-495-3p, hsa-miR-496, hsa-miR-499a-5p, hsa-miR-501-5p, hsa-miR-505-5p,
hsa-miR-509-3-5p, hsa-miR-510-5p, hsa-miR-513c-5p, hsa-miR-516a-5p, hsa-miR-516b-5p, hsa-miR-517-5p, hsa-miR-517c-3p, hsa-miR-518c-5p, hsa-miR-518e-5p, hsa-miR-518f-3p, hsa-miR-518f-5p, hsa-miR-519a-3p, hsa-miR-519a-5p, hsa-miR-519b-5p, hsa-miR-519c-5p, hsa-miR-519e-3p, hsa-miR-520a-5p, hsa-miR-520c-5p, hsa-miR-520d-3p, hsa-miR-520d-5p, hsa-miR-520e-3p, hsa-miR-520f-3p, hsa-miR-521, hsa-miR-522-5p, hsa-miR-523-5p,
hsa-miR-524-3p, hsa-miR-526a-5p, hsa-miR-526b-5p, hsa-miR-527, hsa-miR-532-5p, hsa-miR-539-5p, hsa-miR-541-5p, hsa-miR-548a-3p, hsa-miR-548c-3p, hsa-miR-548d-3p, hsa-miR-548m, hsa-miR-552-3p, hsa-miR-558, hsa-miR-562, hsa-miR-572, hsa-miR-573, hsa-miR-574-3p, hsa-miR-576-3p, hsa-miR-582-3p, hsa-miR-584-5p, hsa-miR-587, hsa-miR-590-3p, hsa-miR-590-5p, hsa-miR-595, hsa-miR-597-5p,
hsa-miR-598-3p, hsa-miR-602, hsa-miR-608, hsa-miR-611, hsa-miR-619-3p, hsa-miR-620, hsa-miR-621, hsa-miR-628-3p, hsa-miR-638, hsa-miR-644a, hsa-miR-652-3p, hsa-miR-653-5p, hsa-miR-660-5p, hsa-miR-663a, hsa-miR-664a-3p, hsa-miR-668-3p, hsa-miR-675-5p, hsa-miR-7-1-3p, hsa-miR-7-5p, hsa-miR-708-3p, hsa-miR-708-5p, hsa-miR-744-5p, hsa-miR-767-5p, hsa-miR-873-5p, hsa-miR-889-3p,
hsa-miR-891b, hsa-miR-892a, hsa-miR-920, hsa-miR-93-3p, hsa-miR-93-5p, hsa-miR-933, hsa-miR-934, hsa-miR-938, hsa-miR-95-3p, hsa-miR-96-5p, hsa-miR-99b-5p

microRNA set: psoriasis deregulated
